Organism: Mus musculus
Source: miEAA, GO Annotations indirect mature

microRNAs (37):
mmu-miR-21a-5p mmu-miR-466m-5p mmu-miR-216a-5p mmu-miR-152-3p mmu-miR-26a-5p mmu-miR-696 mmu-miR-20a-5p mmu-miR-301a-3p mmu-miR-214-3p mmu-miR-499-5p mmu-miR-410-3p mmu-miR-217-5p mmu-miR-19b-3p mmu-miR-335-3p mmu-miR-148a-3p mmu-miR-568 mmu-miR-18a-5p mmu-miR-344e-3p mmu-miR-144-3p mmu-miR-466f-5p mmu-miR-26b-5p mmu-miR-369-3p mmu-miR-466h-5p mmu-miR-466j mmu-miR-486a-5p
mmu-miR-687 mmu-miR-494-3p mmu-miR-374b-5p mmu-miR-17-5p mmu-miR-3473a mmu-miR-23a-5p mmu-miR-205-5p mmu-miR-365-3p mmu-miR-669m-5p mmu-miR-19a-3p mmu-miR-344d-3p mmu-miR-466q

microRNA set: negative regulation of keratinocyte migration (GO:0051548)
